positive regulation of matrix metallopeptidase secretion (GO:1904466)
Rattus norvegicus, miEAA, GO Annotations indirect mature

microRNAs (5):
rno-miR-144-3p rno-miR-181c-5p rno-miR-199a-5p rno-miR-27a-3p rno-miR-344b-1-3p
